Organism: Homo sapiens
Source: Harmonizome dataset PFOCR Pathway Figure Associations 2023
Set type: pathway

Genes (7):
- SPI1 (Spi-1 proto-oncogene)
- STAT5B (signal transducer and activator of transcription 5B)
- STAT3 (signal transducer and activator of transcription 3)
- JAK2 (Janus kinase 2)
- SOCS3 (suppressor of cytokine signaling 3)
- STAT5A (signal transducer and activator of transcription 5A)
- ABL1 (ABL proto-oncogene 1, non-receptor tyrosine kinase)

Set: PMC3138766__F6
JAK2 V617F-Dependent Upregulation of PU.1 Expression in the Peripheral Blood of Myeloproliferative Neoplasm Patients (Pathway Figure Optical Character Recognition, )
Study: PMC3138766
Link: https://pfocr.wikipathways.org/figures/PMC3138766__F6.html
